# MCTS1

Organism: Homo sapiens
Source: Enrichr library BioPlex 2017
Set type: proteins that physically interact with the named protein or belong to its complex
Resource: http://bioplex.hms.harvard.edu/

Genes (10):
CYP1A1, DENR, FGB, FSD1, GPX7, GTF2E2, LRRFIP1, NFKBIA, SNRNP27, USP47
